Relations of Saccharomyces cerevisiae MRPL3 in curated interaction databases, through Pathway Commons

MRPL3 interacts with ACO1 (IntAct) [PMID 22034500]; ADH2 (IntAct) [PMID 22034500]; ADH3 (IntAct) [PMID 22034500]; BAT1 (IntAct) [PMID 22034500]; BAT2 (IntAct) [PMID 22034500]; BUD31 (BioGRID) [PMID 15303280]; CCR4 (BioGRID) [PMID 29158339]; CCT2 (IntAct) [PMID 16429126]; CCT5 (IntAct) [PMID 16429126]; CCT8 (IntAct) [PMID 19536198]; CDC25 (IntAct) [PMID 16429126]; COX20 (BioGRID) [PMID 27550809]; ENO1 (IntAct) [PMID 22034500]; GPT2 (IntAct) [PMID 16429126]; HEM1 (IntAct) [PMID 22034500]; IDH1 (IntAct) [PMID 22034500]; IDH2 (IntAct) [PMID 22034500]; LEU1 (IntAct) [PMID 22034500]; MDH1 (IntAct) [PMID 22034500]; MRM1 (IntAct) [PMID 16429126, 22034500]; MRP1 (IntAct) [PMID 22034500]; MRPL1 (IntAct) [PMID 16429126, 16554755]; MRPL10 (IntAct/BioGRID) [PMID 11805826, 16429126, 16554755, 24675956]; MRPL13 (IntAct) [PMID 16429126, 24675956]; MRPL15 (IntAct/BioGRID) [PMID 16429126, 16554755, 22034500, 24675956].
MRPL3 interacts with MRPL16 (IntAct/BioGRID) [PMID 11805826, 16429126, 24675956]; MRPL17 (IntAct) [PMID 16429126, 22034500, 24675956]; MRPL19 (IntAct/BioGRID) [PMID 11805826, 16429126]; MRPL20 (IntAct) [PMID 16429126, 24675956]; MRPL22 (IntAct) [PMID 16429126, 24675956]; MRPL23 (IntAct) [PMID 16429126, 22034500, 24675956]; MRPL24 (IntAct) [PMID 16429126, 24675956]; MRPL27 (IntAct) [PMID 16429126, 24675956]; MRPL28 (IntAct) [PMID 16429126, 22034500, 24675956]; MRPL32 (IntAct) [PMID 24675956]; MRPL33 (IntAct) [PMID 24675956]; MRPL35 (IntAct) [PMID 16429126, 22034500, 24675956]; MRPL36 (IntAct) [PMID 16429126, 24675956]; MRPL38 (IntAct) [PMID 24675956]; MRPL39 (IntAct) [PMID 16429126, 24675956]; MRPL4 (IntAct) [PMID 16429126, 16554755, 24675956]; MRPL40 (IntAct) [PMID 16554755, 24675956]; MRPL44 (IntAct) [PMID 16429126]; MRPL49 (IntAct) [PMID 22034500, 24675956]; MRPL50 (IntAct) [PMID 24675956]; MRPL51 (IntAct) [PMID 16429126, 22034500, 24675956]; MRPL9 (IntAct) [PMID 16429126, 16554755, 24675956]; MRPS35 (IntAct) [PMID 22034500]; MRPS9 (IntAct) [PMID 22034500]; NAB2 (BioGRID) [PMID 19840948].
MRPL3 interacts with ORC1 (BioGRID) [PMID 20595233]; PGK1 (IntAct) [PMID 22034500]; RPL13A (IntAct) [PMID 22034500]; RPL32 (IntAct) [PMID 22034500]; RPL35A (IntAct) [PMID 16429126]; RPN2 (IntAct) [PMID 16429126]; RPS5 (IntAct) [PMID 22034500]; SDH1 (IntAct) [PMID 22034500]; SHQ1 (IntAct) [PMID 16429126]; SSA2 (IntAct) [PMID 16429126, 19536198, 22034500]; TIF1 (IntAct) [PMID 16429126, 22034500]; TPI1 (IntAct) [PMID 22034500]; UTP20 (IntAct) [PMID 16429126].
MRPL3 is in a complex with MRPL1 (IntAct) [PMID 14681455, 25609543, 28154081]; MRPL10 (IntAct) [PMID 14681455, 25609543, 28154081]; MRPL11 (IntAct) [PMID 14681455, 25609543, 28154081]; MRPL13 (IntAct) [PMID 14681455, 25609543, 28154081]; MRPL15 (IntAct) [PMID 14681455, 25609543, 28154081]; MRPL16 (IntAct) [PMID 14681455, 25609543, 28154081]; MRPL17 (IntAct) [PMID 14681455, 25609543, 28154081]; MRPL19 (IntAct) [PMID 14681455, 25609543, 28154081]; MRPL20 (IntAct) [PMID 14681455, 25609543, 28154081]; MRPL22 (IntAct) [PMID 14681455, 25609543, 28154081]; MRPL23 (IntAct) [PMID 14681455, 25609543, 28154081]; MRPL24 (IntAct) [PMID 14681455, 25609543, 28154081]; MRPL27 (IntAct) [PMID 14681455, 25609543, 28154081]; MRPL28 (IntAct) [PMID 14681455, 25609543, 28154081]; MRPL32 (IntAct) [PMID 14681455, 25609543, 28154081]; MRPL33 (IntAct) [PMID 14681455, 25609543, 28154081]; MRPL35 (IntAct) [PMID 14681455, 25609543, 28154081]; MRPL36 (IntAct) [PMID 14681455, 25609543, 28154081]; MRPL37 (IntAct) [PMID 14681455, 25609543, 28154081]; MRPL38 (IntAct) [PMID 14681455, 25609543, 28154081]; MRPL39 (IntAct) [PMID 14681455, 25609543, 28154081]; MRPL4 (IntAct) [PMID 14681455, 25609543, 28154081]; MRPL40 (IntAct) [PMID 14681455, 25609543, 28154081]; MRPL44 (IntAct) [PMID 14681455, 25609543, 28154081]; MRPL49 (IntAct) [PMID 14681455, 25609543, 28154081].
MRPL3 is in a complex with MRPL50 (IntAct) [PMID 14681455, 25609543, 28154081]; MRPL51 (IntAct) [PMID 14681455, 25609543, 28154081]; MRPL9 (IntAct) [PMID 14681455, 25609543, 28154081].